# FOXN1 (forkhead box N1)

Organism: Homo sapiens
Source: ChEA3 tissue library, upper GI
Content: genes co-expressed with the factor in samples of this tissue

Co-expressed genes (300):
KLRG2, EVPLL, RP11-1166P10.1, TBL1Y, ZNF837, IRX4, BNC1, AC006486.9, RHOD, KRT5, GP1BA, ESPL1, SLC7A8, CAPN1, CTA-313A17.3, WNT6, SERPINB5, EYA2, PKP1, EXOSC3P1, SACK1H, RASSF10, COL17A1, CELSR2, ATP1A1,
HPS6, ANXA8, SLC7A1, SLC1A3, NLRP10, PADI3, TP63, WNT3A, RP11-434D2.11, GALNT14, LAMA5, MINK1, NECTIN1, UBQLN1, CNTF, DDX11L2, MTSS2, KCNH4, FASN, OR7C2, JUP, GEMIN8P4, EN1, ITGA6, ARHGAP23,
BTBD16, AL513122.1, DEFB126, GPC1, PTK6, PLS3, TTLL12, WNT10A, SCD, TFAP2C, KCNJ5-AS1, EPHA2, ARHGEF4, HOXC13, G6PD, WNT7B, ITGB4, PAX7, RP11-262H14.5, DCAF13P3, RANGAP1, KRT32, AJUBA, KRT74, SPTBN2,
SFN, UTY, BAIAP2, KLK8, MMP13, EGFR, UGT1A8, PKM, DUOXA1, ISG15, XPOT, SSTR5, TKT, LDHAP2, KRT9, CCDC187, CCDC71, EMX1, LAD1, S100A14, FHP1, SUMF2, OAS3, PKP3, CDC25B,
FAM53A, FERMT1, SOX15, FZD6, VN1R20P, GJA3, MTX1LP, RP11-428P16.2, SREBF1, RARG, TNS4, NIBAN2, ULBP3, ALG1L6P, EPHA1, SLC25A5P5, VAX2, RP11-458F8.1, EIF4H, RPL7A, AC005336.4, MROH6, HMX1, FGFBP1, PAK6,
ACTG1P12, TLX1, B4GALT5, NEK2P4, ZNF75BP, POLR2A, TBC1D2, GJB3, LMNA, ABHD17C, RP5-961K14.1, TNPO1P2, RP11-565P22.6, TP73, CLDN20, SPMAP2, ADGRG1, RCC2, RP11-146E13.5, NACC1, NUP188, NPBWR1, TSSK6, XPO6, TIGD3,
ABHD17AP4, RGPD8, SLC9A3P2, RPS6KA4, FAR2P4, SLC3A2, CS, GARS1, ATP2A2, SHMT1, MICALL1, LMNB1, RP11-989E6.13, CNOT1, IRAK1, RP11-274B21.4, RP11-5P18.10, TRIM29, RPS10-NUDT3, SLC22A13, RPL12P9, HAUS6P3, HOXD12, GSR, RP11-460N20.4,
CCR9, RAI1, RP11-423F24.3, HNRNPA1P59, POM121, PCDHGC4, RSL24D1P1, KLK6, C1QL4, RP11-343C2.10, EIF4G1, JAG1, DHCR24, TP53TG3C, SLC7A5, HMGB3P31, KRT33A, ALDOA, AHCY, AL772307.1, SNX18P14, UBASH3A, HOXD11, UGT1A3, SEMA4B,
CDH3, TNPO1P3, TPD52L2, ESRP2, PSKH1, AL022578.1, TMEM97P1, ASCL4, HOXC10, ETDB, KLK10, FASTKD5, SLC1A5, MFSD2A, XRCC6P2, ALPP, CLUH, PGD, POLD2P1, RP11-603B24.2, MYOF, LHX3, AGGF1P3, HELZ2, SDC1,
USH1G, TAF15, YWHAZP2, DLST, FOXM1, CRYBG2, XPO6P1, RPL4, RP11-452D2.1, TEX19, RP3-525L6.2, SLC38A2, AC007041.2, AC018641.7, RP13-39P12.2, DUSP5P1, ST6GALNAC2, NLRX1, CAV2, ANAPC2, DUOX1, CD109, UCN2, ELF4, GOT2,
GTF2IP5, SACK1B, UNC13D, ALX4, LMTK3, PKDREJ, EIF4A1, AQP3, BICD2, HSFX1, HDGF, RHOV, CSE1L, DDX43P1, EIF5A, NUP210, AEN, EVPL, PYGL, MMP14, H2BW1, GRB7, EIF3C, IFFO2, MARS1,
GLUD1, HMGA1P8, KLRC4, SRP9P1, ENPP7P11, SAPCD2, MYBBP1A, SF3B3, GRHL2, HR, SNX18P24, PABPC1, PFN1, ESRP1, PRPS1P2, YWHAZ, PTPN13, POTEF, NUTM2F, EIF3B, RPL7P46, IARS2, SCRIB, NHSL3, AL021546.6
